RUNX1 27514584 ChIP-Seq MCF-7 Human BreastCancer
Homo sapiens, Enrichr library ChEA 2022

Study: PMID:27514584
Set type: target genes near binding peaks of a transcription factor in ChIP experiments
Resource: https://maayanlab.cloud/chea3/

Genes (1413):
A1BG AAAS AADAT AAK1 ABCA5 ABCF2 ABHD2 ABL1 ACAD10 ACAP2 ACBD6 ACP6 ACRBP ACSS1 ACSS2 ADAM17 ADAMTS17 ADAT2 ADD1 ADGRD1 ADGRF3 ADGRV1 ADIPOR2 AFTPH AGA
AGBL5 AGK AGXT AHRR AJUBA AKAP1 AKAP8L AKR1E2 ALAD ALCAM ALDH3A2 ALDH3B1 ALDH3B2 ALDOA AMOTL2 AMZ1 ANAPC5 ANGEL1 ANKAR ANKRD12 ANKRD13D ANKRD17 ANKRD36 ANKRD63 ANO5
ANP32E ANTKMT ANXA3 ANXA5 ANXA6 AOPEP AP1G1 AP1S2 AP4B1 AP4M1 AP5B1 APH1A APOO ARAP1 ARFGAP2 ARFRP1 ARHGAP27 ARHGDIG ARHGEF1 ARHGEF17 ARHGEF35 ARID1A ARIH1 ARL14EP ARL4A
ARL6IP1 ARL6IP6 ARL8A ARMC5 ARMCX5-GPRASP2 ARPC5L ARPP19 ASB13 ASB6 ASH1L ASIC3 ASNS ASPSCR1 ATAD2 ATF7IP2 ATG101 ATG13 ATG7 ATP1B1 ATP2B4 ATP5F1C ATP5F1E ATP5MC2 ATP6AP1 ATP6V0B
ATP9A ATP9B ATR ATXN2L ATXN7L2 AURKAIP1 AVPI1 B3GALNT2 B4GALNT1 BAZ2A BAZ2B BCAN BCAT2 BCDIN3D BDKRB2 BICDL1 BICDL2 BLZF1 BOD1 BRIX1 BRPF1 BRWD1 BTG1 BTRC C1QTNF6
C2CD4D C2CD5 CA2 CAAP1 CABIN1 CACNA1D CALCOCO1 CALM1 CAMSAP2 CAND1 CAP1 CAPN10 CAPRIN1 CAPS2 CARMIL1 CARNMT1 CASTOR1 CAV2 CBFA2T3 CBLL1 CBX5 CCDC102A CCDC138 CCDC14 CCDC174
CCDC24 CCDC30 CCDC50 CCDC59 CCDC6 CCDC88A CCDC9 CCDC97 CCN5 CCNA2 CCNC CCNG2 CCNI CCNL1 CCNT2 CCT2 CCT4 CCT7 CCT8 CD2AP CD55 CD58 CD63 CD8A CDC42SE1
CDCA4 CDH18 CDH26 CDK5RAP2 CDKL1 CDS1 CENPX CEP170 CEP350 CEP44 CEP63 CEP68 CEP70 CEP97 CFAP20 CFAP46 CFAP61 CGN CHAC1 CHCHD1 CHCHD2 CHCHD3 CHFR CHIT1 CHMP1B
CHMP4B CHP1 CHPF2 CHPT1 CIB3 CIPC CIZ1 CKAP5 CLBA1 CLDN3 CLEC16A CLIC3 CLOCK CLPSL2 CLPX CLTC CLUH CMC2 CMTR1 CNOT2 CNOT4 CNPY3 CNTRL COA6 COA7
COASY COBLL1 COG2 COG7 COG8 COL18A1 COLEC12 COMMD2 COMMD4 COPS4 COPS7B COQ4 COQ7 COX17 COX5A COX6C COXFA4 CPT1A CPZ CRAMP1 CRIP2 CROCC CS CSDE1 CSKMT
CSNK2B CSRNP2 CSTF1 CTNNA1 CTNNB1 CTNNBL1 CTSA CTSL CUL4B CUX1 CXCR5 CYB561 CYB5D2 CYP1B1 CYP20A1 CYP51A1 CYTH2 DARS1 DCAF10 DCDC2 DCLK2 DCLRE1C DCP1A DCUN1D4 DDHD1
DDIT4 DDX1 DDX23 DDX24 DEF6 DELE1 DENND2C DENND4A DENND6A DEPTOR DERL1 DGKE DGKH DHRS13 DHRS3 DHX34 DHX8 DIDO1 DIPK2A DKC1 DLAT DLD DMAP1 DMRTA1 DMWD
DMXL2 DNAJB6 DNAJC14 DNAJC19 DNAJC2 DNAJC25 DNTTIP1 DOCK4 DOHH DOK7 DPH7 DPM2 DPP8 DPP9 DPY19L4 DRG2 DSCC1 DSTYK DUSP1 DUSP6 DYNLL1 DYRK1B E2F4 E2F6 ECH1
ECI1 EDN3 EEFSEC EFHB EGLN3 EHD1 EIF1AD EIF1B EIF2B1 EIF2B2 EIF2B3 EIF2B4 EIF2B5 EIF2D EIF3CL EIF3E EIF4A2 ELK4 ELL3 EMC1 EME2 EML2 EMP2 EMX1 ENDOG
ENOX2 ENTPD5 EPCAM EPN3 EPRS1 EPS8 ERBB3 ERCC1 ERGIC1 ESRP1 ESRP2 ESYT2 ETAA1 ETFA EVPLL EXD2 EXD3 EXOC2 EXOSC4 EXOSC9 FA2H FAABTP FADD FAF2 FAM133B
FAM151B FAM156A FAM178B FAM217B FAM227B FAM3C FAM53C FAM8A1 FBH1 FBXL16 FBXO22 FBXO24 FBXO31 FBXO43 FBXW8 FDPS FGF9 FGFBP3 FHIT FIBP FKBP15 FKBP4 FKBP5 FKBPL FLCN
FLOT1 FMN1 FOS FOSL1 FOXJ3 FOXK1 FOXS1 FRA10AC1 FRAT2 FRS2 FSD1L FUT1 FXR1 G2E3 GABBR1 GABPB1 GABPB2 GALNT4 GAN GAPVD1 GATAD1 GCA GCFC2 GCH1 GCNT1
GDPD3 GEMIN5 GEMIN7 GFM1 GGA1 GGCX GGH GLCCI1 GLG1 GLYR1 GM2A GNB2 GNPNAT1 GOLGA1 GOLGA7B GPANK1 GPR158 GPR39 GPRC5C GPSM1 GRAMD1A GREB1 GRHL2 GRHL3 GRPEL2
GSE1 GSK3B GSPT1 GSTO2 GTF2A2 GTF2H2 GTF2H2C GTF2IRD2 GTF3C5 GUK1 GXYLT1 GZF1 H2AX H2AZ2 H2BC18 H2BC4 H3C13 H4C14 H4C4 HCCS HCFC1 HDAC8 HDGF HEATR5A HELLS
HES1 HEY1 HIC2 HILPDA HIP1 HMG20A HMGXB3 HNRNPA0 HNRNPA1L2 HNRNPD HNRNPL HOXB4 HPF1 HPS3 HSD11B1L HSP90AA1 HSPA2 HSPA4L HSPA5 HSPA6 HSPE1-MOB4 HTR5A HUS1 HYLS1 IBA57
IDE IDH3G IDI1 IDS IER5 IFT122 IFT38 IFT56 IGDCC3 IL17RC IL6R IMP3 IMPA2 IMPDH1 ING3 INKA2 INO80 INO80E INPP4B INTS1 INTS12 INTS14 INTS2 INTS4 INTS8
IPO4 IPPK IQCE ISOC1 IST1 ITFG1 ITFG2 ITGA3 ITGB2 ITGB3BP ITGB4 ITPR1 ITPRIP JADE2 KANSL2 KANSL3 KAZALD1 KCNMB3 KCTD1 KCTD11 KCTD13 KDM3A KDM5B KDM5C KDM7A
KIAA1586 KIF26A KLF10 KLF5 KLHL12 KLHL25 KLK11 KLLN KMT2A KMT5B KNL1 KPNB1 KRR1 KRT8 KRT80 L3HYPDH L3MBTL1 LACC1 LACTB LAD1 LAMB2 LAMB3 LAMC2 LAMTOR2 LAPTM4B
LARP1B LATS1 LDLRAD1 LEMD3 LENG8 LEO1 LFNG LGALS1 LGMN LIG4 LIMA1 LIN54 LLGL2 LMBR1 LMX1B LNPEP LOC728743 LONP2 LONRF2 LRATD2 LRP11 LRP6 LRRC49 LRRFIP2 LSM14B
LSM5 LSR LSS LTBP1 LUC7L2 LY6D LYPD3 LZTR1 LZTS2 MAD2L1BP MAGEF1 MAGI1 MAGI3 MALSU1 MAN2B2 MAN2C1 MANBAL MANSC1 MAP1LC3B2 MAP2K1 MAP2K2 MAP3K3 MAPK1IP1L MAPK6 MAPKAPK3
MAPT MARK3 MATR3 MAZ MBD6 MCC MCCC2 MCM7 MDC1 ME3 MED12L MED13 MED23 MED30 MED9 MEMO1 MET METTL2B METTL6 METTL8 MEX3B MFF MFN1 MFSD12 MGAT1
MGAT2 MICU2 MINDY1 MINK1 MIS18A MKKS MLST8 MMS22L MOB3A MOSPD3 MPHOSPH6 MPLKIP MRFAP1 MRPL16 MRPL21 MRPL3 MRPL39 MRPL4 MRPL48 MRPL54 MRPS14 MRPS18A MRPS22 MRPS23 MRPS31
MRPS5 MSL2 MTA3 MTERF1 MTERF4 MTF2 MTFR1 MTIF2 MTIF3 MTMR4 MTR MUC1 MYB MYC MYH9 MYL12A MYO15B MYO1B MYORG MZF1 N4BP3 NAA16 NAA20 NAA38 NAA60
NADK NADK2 NAGK NANP NAPA NAPEPLD NARF NAT10 NBN NBPF10 NBPF9 NCBP3 NCOA2 NCOA3 NDC1 NDOR1 NDUFAF6 NDUFB3 NDUFB9 NDUFC2-KCTD14 NDUFS7 NDUFV3 NELFA NEURL3 NFATC2IP
NFATC4 NFE2L1 NFE2L2 NFKB2 NFU1 NIPAL2 NKIRAS1 NME1 NOL4L NOL8 NOP58 NOTCH2 NPAS4 NPC2 NPEPPS NPL NPTX1 NR1D2 NR1H3 NR2C1 NRAS NRDC NRDE2 NRP1 NSFL1C
NSMCE2 NSUN5 NT5DC3 NUCB2 NUCKS1 NUDCD3 NUDT16L1 NUDT17 NUDT19 NUDT4 NUDT9 NUF2 NUFIP1 NUMA1 NUP133 NUP160 NUP214 NUTF2 OARD1 OCIAD1 ODR4 OGFOD2 OGG1 OGT OPHN1
ORC4 OSGIN1 OSGIN2 OSMR OTUD7B OVOL2 OXR1 PA2G4 PABPN1 PACSIN2 PAN2 PARD6B PARP4 PARP6 PC PCDH1 PCDHAC1 PCK2 PCM1 PCMTD2 PCNX4 PCYT1A PDAP1 PDCD6IP PDE8A
PDSS2 PDZK1 PET117 PEX1 PFN4 PGK1 PHF2 PHF20L1 PHF6 PHIP PHKA2 PHLDA3 PHOSPHO1 PHPT1 PI4KA PIGB PIGK PIGU PIKFYVE PIM1 PITPNC1 PKIB PKM PKN2 PKP4
PLCB4 PLCD3 PLEC PLEKHA8 PLEKHG3 PLEKHG5 PLEKHG6 PLEKHM3 PLK1 PLS1 PML PNMA1 POC1B-GALNT4 POLG POLG2 POLR2H POLR2J POLR2J2 POLR2J3 POLR3B POM121C POMT1 POMZP3 POR PPA2
PPARD PPIB PPIL2 PPM1L PPP1CC PPP3CB PPP4R3A PPP6R1 PPP6R3 PPT1 PRELID3A PREX1 PRKAB2 PRKACA PRKCH PRKCI PROSER3 PRPF18 PRPF3 PRPF8 PRR15 PRRC2A PRSS16 PRSS22 PRTG
PSAP PSEN1 PSIP1 PSMA1 PSMA3 PSMC2 PSMD3 PSMD6 PSMD7 PSMG1 PTAR1 PTDSS1 PTEN PTGER4 PTK2 PTK2B PTK6 PTP4A2 PTPDC1 PTPN4 PTPRF PTPRS PTTG1 PUS1 PXYLP1
PYM1 QSOX1 RAB3D RAB6C RABEP2 RAD18 RAD23A RAD51C RAD9B RAE1 RAF1 RALBP1 RALGDS RANBP1 RANBP2 RANBP6 RANBP9 RANGAP1 RAP2B RARG RASA3 RASA4 RASEF RASSF5 RBBP5
RBBP8NL RBL2 RBM12B RBM18 RBM25 RBM4 RBM43 RBM45 RBM47 RBM6 RBSN RCOR1 RCOR3 RCSD1 REX1BD REXO2 REXO4 REXO5 RFC2 RFC3 RFX1 RGL2 RGS16 RGS3 RHOB
RHOC RIC1 RIF1 RIOK1 RIPK2 RMDN1 RMDN2 RMDN3 RMND5A RMND5B RND3 RNF114 RNF121 RNF139 RNF166 RNF213 RNF216 RNF223 RNF224 RNFT1 RNPS1 ROGDI RPE RPL10A RPL22
RPL29 RPL37 RPLP1 RPLP2 RPN1 RPS10-NUDT3 RPS14 RPS20 RPS26 RPS3A RPS7 RPS8 RRM2B RRP1 RSBN1 RSL24D1 RTF2 RTRAF RTTN RUVBL1 RWDD2A S100A10 S100A11 S100A16 S100PBP
SAC3D1 SACK1A SALL4 SAP30BP SAYSD1 SCAF8 SCAI SCD SCNM1 SCNN1A SCRN3 SCYL3 SDAD1 SDC2 SDE2 SDHAF2 SDHAF4 SDR42E1 SEC11A SEC13 SEC14L2 SEC16A SEC22B SEC31A SECISBP2
SEMA3B SEMA3D SEMA5B SENP1 SERINC3 SERTAD2 SETD1A SF3A3 SF3B2 SFSWAP SFT2D3 SFXN5 SGK1 SGO1 SGO2 SH2B1 SH3YL1 SHB SHPRH SHTN1 SIAH2 SIKE1 SIRT1 SIRT6 SIVA1
SIX1 SKA2 SLAIN2 SLC16A5 SLC16A6 SLC19A2 SLC1A5 SLC20A1 SLC25A10 SLC25A16 SLC25A26 SLC27A3 SLC29A1 SLC2A8 SLC33A1 SLC33A2 SLC35A2 SLC35B1 SLC35B4 SLC35C1 SLC35D3 SLC35E2B SLC38A1 SLC38A2 SLC39A13
SLC3A2 SLC44A2 SLC45A4 SLC50A1 SLC7A8 SLC9A8 SLC9B1 SLX1A SMAD6 SMAGP SMARCA1 SMARCD2 SMIM1 SMIM14 SMIM26 SMIM8 SMN2 SNAPC3 SNRNP70 SNRPA1 SNRPB2 SNX1 SNX12 SNX16 SOS1
SOX12 SP3 SPAG4 SPAG9 SPATC1L SPECC1 SPHK2 SPNS1 SPRED1 SPRED2 SPRYD3 SPTLC1 SPTSSB SRBD1 SRC SRD5A3 SRP9 SRRD SRRM2 SRRM3 SSBP2 SSR1 SSX2IP STAG2 STAM2
STAT1 STAT6 STC2 STING1 STK11IP STPG4 STRADA STRADB STRIP2 STT3B STX16 STX7 STYXL1 SUB1 SUCLG1 SUCO SUDS3 SULF2 SULT1A3 SULT1A4 SUPT3H SUPT4H1 SURF6 SYBU SYNDIG1
SYNE1 SYPL1 SYT7 TAB1 TACO1 TADA1 TAF13 TAF3 TAF8 TAFA2 TAMM41 TAOK3 TARBP2 TAX1BP1 TBC1D14 TBC1D19 TBC1D2 TBC1D5 TBL1X TBL2 TBL3 TCAF2 TCEA1 TCIRG1 TEDC1
TEX22 TFAM TFAP2A TFF1 THBS3 THEM4 THOC1 THUMPD3 TIAL1 TIPARP TJP1 TJP3 TLE1 TLE3 TLNRD1 TM9SF1 TM9SF2 TMBIM4 TMBIM6 TMC4 TMEM115 TMEM14C TMEM150C TMEM179B TMEM18
TMEM205 TMEM208 TMEM216 TMEM237 TMEM242 TMEM248 TMEM260 TMEM267 TMEM39A TMEM39B TMEM50A TMEM60 TMEM64 TMEM68 TMEM9 TMEM97 TNFRSF12A TNFRSF21 TNFSF15 TNPO1 TNPO2 TNRC18 TOB1 TOMM40 TOR1A
TPK1 TPM1 TPPP TPST1 TRA2B TRAF4 TRAF6 TRAM1 TRDMT1 TRIL TRIM33 TRIM37 TRIM39 TRIM41 TRIM56 TRIM9 TRIP11 TRIP12 TRIP4 TRIQK TRMO TRMT10A TRNAU1AP TRNT1 TRPM7
TSC1 TSEN15 TSFM TSN TSNARE1 TSPYL5 TSR3 TTC16 TTC5 TTLL12 TUBGCP3 TUBGCP5 TUFM TUFT1 TUT1 TUT7 TVP23B TXN UACA UBA5 UBAC1 UBC UBE2B UBE2I UBE2Z
UBE3B UBR7 UBXN10 UBXN2A UCHL5 UCKL1 UEVLD UGGT2 UIMC1 ULK2 UMODL1 UNC13D UNC45A UNK UNKL UPF3A UPP1 USH1G USP22 USP3 USP30 USP32 USPL1 UST UVSSA
VAMP4 VASP VAV2 VDR VEPH1 VEZF1 VHL VIPAS39 VIRMA VOPP1 VPS28 VPS37C VPS72 VRK2 VTA1 VWA3B WBP1 WDCP WDR24 WDR3 WDR36 WDR47 WDR53 WDR6 WDR70
WDR77 WHRN WTAP WWOX XIAP XPO4 XRN1 XRRA1 YEATS4 YLPM1 YME1L1 YWHAG YWHAQ ZBED11 ZBTB25 ZBTB37 ZBTB45 ZC2HC1A ZC3H12A ZC3H6 ZCCHC14 ZCCHC3 ZCCHC8 ZER1 ZFAT
ZFP3 ZFP36L1 ZFP62 ZFYVE26 ZIC4 ZKSCAN2 ZKSCAN3 ZKSCAN4 ZMPSTE24 ZMYM4 ZMYM5 ZMYND8 ZNF133 ZNF140 ZNF148 ZNF181 ZNF184 ZNF212 ZNF219 ZNF221 ZNF224 ZNF25 ZNF250 ZNF251 ZNF283
ZNF3 ZNF302 ZNF318 ZNF329 ZNF335 ZNF384 ZNF391 ZNF418 ZNF446 ZNF48 ZNF500 ZNF529 ZNF576 ZNF620 ZNF621 ZNF623 ZNF627 ZNF668 ZNF687 ZNF695 ZNF704 ZNF706 ZNF76 ZNF764 ZNF768
ZNF775 ZNF786 ZNF8 ZNF805 ZNF83 ZNF839 ZNF879 ZNF891 ZSCAN21 ZSCAN22 ZSCAN31 ZWILCH ZZZ3
